Organism: Gallus gallus
Source: Gene Ontology annotations
Aspect: biological process
Evidence codes: IBA biological aspect of ancestor; IEA electronic annotation

Genes annotated directly (2):
- CH25H (cholesterol 25-hydroxylase): involved in, IBA
- MSMO1 (methylsterol monooxygenase 1): involved in, IBA; IEA

Genes annotated directly: involved in, IEA (7):
FDFT1, FDPS, HMGCS1, HSD17B7, LBR, MVK, SQLE

GO term: zymosterol biosynthetic process
The chemical reactions and pathways resulting in the formation of zymosterol, (5alpha-cholesta-8,24-dien-3beta-ol).
Identifier: GO:0036197
Synonyms: zymosterol anabolism; zymosterol biosynthesis; zymosterol formation; zymosterol synthesis
Parent terms: is a sterol biosynthetic process; is a zymosterol metabolic process; is a secondary alcohol biosynthetic process
